GO term: actin binding
Organism: Sus scrofa
Source: Gene Ontology annotations
Aspect: molecular function
Evidence codes: IBA biological aspect of ancestor; IEA electronic annotation; IPI physical interaction; ISS sequence or structural similarity
Binding to monomeric or multimeric forms of actin, including actin filaments.
Identifier: GO:0003779
Parent terms: is a cytoskeletal protein binding
Child terms with annotated genes: actin monomer binding (20); actin filament binding (166)

Genes annotated directly (5):
- CAPZB: enables, IEA; ISS
- MSRB1 (methionine sulfoxide reductase B1): enables, IEA; ISS
- TNNT3 (troponin T3, fast skeletal type): contributes to, IEA
- TNNC2 (troponin C2, fast skeletal type): contributes to, IEA
- ANKRD1 (ankyrin repeat domain 1): enables, IPI with ACTC1 PMID:15698842

Genes annotated directly: enables, IBA; IEA (14):
EMD, EPS8, EPS8L1, EPS8L2, FMN1, LMOD2, LRRC10, MAP1A, MICAL3, MYRIP, NCALD, PHACTR4, PLEKHH2, TMOD1

Genes annotated directly: enables, IEA (143):
MYH9, DIAPH3, KLHL2, TWF2, ANKRD24, A0A5G2QZ41, XIRP2, WIPF1, ANKRD35, ESPN, VPS18, TLN2, WHAMM, GC, DSTN, IMPACT, PFN4, KLHL27, FHOD3, CFL1, MRTFA, CNN1, ANG, VASP, GMFG,
MYO9B, DAAM1, GIPC1, FMNL2, INF2, MTSS2, CROCC, HIP1R, LRRK2, DIAPH1, VASH1, PFN3, CD2AP, KPTN, TLN1, VILL, HIP1, SLC6A2, CTTN, FSCN1, PLEKHG3, TNNT2, EPB41L1, GAS2L3, UTRN,
ABLIM2, FERMT2, A0A287BRC5, COTL1, FHOD1, GMFB, ABRA, CALD1, SHROOM1, ALKBH4, WASF3, DBN1, FMN2, TNNI3, CNN3, PXK, PPP1R42, DAAM2, EPB41, SVIL, FHDC1, LASP1, RAI14, LOC102165761, GRID2IP,
CCDC88A, SPTB, SPTBN1, LSP1, CNN2, TRPM7, HCLS1, SHROOM2, MICAL1, ABL1, FLII, ABLIM1, WASHC1, YWHAH, EPB41L2, CORO1A, A0A8W4FEZ7, TBC1D21, LIMCH1, PANX1, FMNL1, HPCA, DBNL, FMNL3, TAGLN3,
SPTBN4, TWF1, WASF2, EPB41L3, UACA, PACRG, CDK5R2, NEBL, KIF18A, DIAPH2, SPIRE1, CDK5R1, ERMN, AVIL, HOMER2, DMTN, NEB, VIL1, WAS, NRAP, LOC110256054, CFL2, WIPF3, ADD2, CXCR4,
SPIRE2, GBP1, TAGLN2, VCL, WASF1, WIPF2, ABLIM3, A0A8W4FI74, SNCA, MSRB2, JMY, SPTBN2, P4HB, ITGB1, MACF1, GCSAM, PARVA, TAGLN

Genes annotated directly: enables, IBA (18):
- MAP1B (microtubule associated protein 1B)
- MAP1S (microtubule associated protein 1S)
- MICAL2 (microtubule associated monooxygenase, calponin and LIM domain containing 2)
- PDLIM1 (PDZ and LIM domain 1)
- PDLIM2 (PDZ and LIM domain 2)
- PDLIM3 (PDZ and LIM domain 3)
- PDLIM4 (PDZ and LIM domain 4)
- PDLIM5 (PDZ and LIM domain 5)
- PDLIM7 (PDZ and LIM domain 7)
- PHACTR1
- PHACTR2
- PHACTR3
- SPATA32 (spermatogenesis associated 32)
- SYNPO2 (synaptopodin 2)
- SYNPO2L (synaptopodin 2 like)
- TMOD2 (tropomodulin 2)
- TMOD4 (tropomodulin 4)
- VPS16 (VPS16 core subunit of CORVET and HOPS complexes)

Genes annotated directly: enables, IEA; IBA (20):
- A0A287AXW5
- CAP1
- CAP2
- EZR (ezrin)
- FRMD4B (FERM domain containing 4B)
- LMOD1 (leiomodin 1)
- LOC102159063 (profilin-2-like)
- MSN (moesin)
- MTSS1 (MTSS I-BAR domain containing 1)
- NF2 (NF2, moesin-ezrin-radixin like (MERLIN) tumor suppressor)
- PARVB (parvin beta)
- PARVG (parvin gamma)
- PFN1 (profilin 1)
- PFN2 (profilin 2)
- RDX (radixin)
- SSH1 (slingshot protein phosphatase 1)
- SSH2 (slingshot protein phosphatase 2)
- SSH3 (slingshot protein phosphatase 3)
- TLNRD1 (talin rod domain containing 1)
- WASL

Further genes annotated to more specific terms (115):
- LIMA1
- MYH4 (myosin, heavy chain 4, skeletal muscle)
- MYO6 (myosin VI)
- MISP (mitotic spindle positioning)
- ARHGAP27 (Rho GTPase activating protein 27)
- Z4YP56
- MYH15 (myosin heavy chain 15)
- TMSB15A (thymosin beta 15A)
- ESPNL (espin like)
- MYH11 (myosin heavy chain 11)
- GAS2 (growth arrest specific 2)
- MYO18A (myosin XVIIIA)
- AMOTL2 (angiomotin like 2)
- TULP1 (TUB like protein 1)
- MYL4 (myosin light chain 4)
- PKNOX2 (PBX/knotted 1 homeobox 2)
- GAS2L1 (growth arrest specific 2 like 1)
- LOC100736765 (myosin-6)
- TRIOBP (TRIO and F-actin binding protein)
- MYH3 (myosin heavy chain 3)
- SCIN (scinderin)
- RSL1D1 (ribosomal L1 domain containing 1)
- ABITRAM
- ACTN3 (actinin alpha 3)
- POF1B
- SHROOM4 (shroom family member 4)
- MYO7A (myosin VIIA)
- ITPRID2 (ITPR interacting domain containing 2)
- TNNC1 (troponin C1, slow skeletal and cardiac type)
- CTNNA3 (catenin alpha 3)
- MYH7 (myosin heavy chain 7)
- MYH1 (myosin, heavy chain 1, skeletal muscle, adult)
- EHBP1L1 (EH domain binding protein 1 like 1)
- GAS2L2 (growth arrest specific 2 like 2)
- KBTBD13 (kelch repeat and BTB domain containing 13)
- A0A286ZN10
- A0A5G2QNQ2
- EHBP1 (EH domain binding protein 1)
- MYO1B (myosin IB)
- LCP1 (lymphocyte cytosolic protein 1)
- MICALL2 (MICAL like 2)
- CTNNA2 (catenin alpha 2)
- AIF1 (allograft inflammatory factor 1)
- TMEM201 (transmembrane protein 201)
- RCSD1 (RCSD domain containing 1)
- TMSB10 (thymosin beta 10)
- ACTR3
- MYO9A (myosin IXA)
- FSCN3 (fascin actin-bundling protein 3)
- CAPZA1
- PLS1 (plastin 1)
- IQGAP3 (IQ motif containing GTPase activating protein 3)
- TMSB4X (thymosin beta 4 X-linked)
- FLNC (filamin C)
- FERMT1 (FERM domain containing kindlin 1)
- CORO6 (coronin 6)
- FLNB (filamin B)
- LUZP1 (leucine zipper protein 1)
- F1SNX3
- COBLL1 (cordon-bleu WH2 repeat protein like 1)
- BIN1 (bridging integrator 1)
- SPTBN5 (spectrin beta, non-erythrocytic 5)
- MARCKSL1 (MARCKS like 1)
- ARPC1B
- CAPG
- MYO16 (myosin XVI)
- MYO1E (myosin IE)
- ARPC5
- PPP1R9B (protein phosphatase 1 regulatory subunit 9B)
- FLNA (filamin A)
- CORO2B (coronin 2B)
- TPM1 (tropomyosin 1)
- AIF1L (allograft inflammatory factor 1 like)
- IQGAP1 (IQ motif containing GTPase activating protein 1)
- CORO2A (coronin 2A)
- ARPC2
- MYH2 (myosin, heavy chain 2, skeletal muscle, adult)
- GJB6 (gap junction protein beta 6)
- SPTAN1 (spectrin alpha, non-erythrocytic 1)
- SPTA1 (spectrin alpha, erythrocytic 1)
- EFHD2 (EF-hand domain family member D2)
- CORO1C (coronin 1C)
- MYL3 (myosin light chain 3)
- MYH8 (myosin heavy chain 8)
- PLS3 (plastin 3)
- CTNNA1 (catenin alpha 1)
- A0A8W4FE76
- ACTN2 (actinin alpha 2)
- TPM4 (tropomyosin 4)
- MPRIP (myosin phosphatase Rho interacting protein)
- MYH7B (myosin heavy chain 7B)
- MICALL1 (MICAL like 1)
- PRKCE (protein kinase C epsilon)
- GSN (gelsolin)
- FSCN2 (fascin actin-bundling protein 2, retinal)
- TMSB15C (thymosin beta 15C)
- IQGAP2 (IQ motif containing GTPase activating protein 2)
- TPM2 (tropomyosin 2)
- CAPZA3
- TPM3 (tropomyosin 3)
- SAMD14 (sterile alpha motif domain containing 14)
- CLMN (calmin)
- SYNE3 (spectrin repeat containing nuclear envelope family member 3)
- MYO1A (myosin IA)
- MYH13 (myosin heavy chain 13)
- CAPZA2
- MARCKS (myristoylated alanine rich protein kinase C substrate)
- MYH14 (myosin heavy chain 14)
- MYO10 (myosin X)
- ACTR2
- A0A8W4FFN5
- MYO18B (myosin XVIIIB)
- ADD1 (adducin 1)
- A0A287AMU3
- A0A8W4FKB0
